GO term: histone H4K8 deacetylase activity, hydrolytic mechanism
Species: Schizosaccharomyces pombe
Database: Gene Ontology annotations
Description: Catalysis of the reaction: histone H4 N6-acetyl-L-lysine (position 8) + H2O = histone H4 L-lysine (position 8) + acetate. This reaction represents the removal of an acetyl group from lysine at position 8 of the histone H4 protein.
Identifier: GO:0180033
Parent terms: is a histone H4K deacetylase activity; is a histone deacetylase activity, hydrolytic mechanism
Aspect: molecular function
Evidence codes: IDA direct assay

Genes annotated directly (1):
- clr6 (class 1 histone deacetylase Clr6): enables, IDA PMID:37459529
